Organism: Homo sapiens
Source: ChEA3 tissue library, muscle
Content: genes co-expressed with the factor in samples of this tissue

Co-expressed genes (300):
ATP2A2, NPY6RP, TMEM65, FBXO40, MTUS1, LMOD2, USP13, BCO2, PPP2R3A, AMY2B, SLCO5A1, KALRN, TPM3, NEU3, RNF115, CFL2, PDE7A, RBM24, CA3, AC013461.1, TBC1D8, PPARA, FAM13C, PLCL2, SLC20A2,
RMND5A, ACSS1, MYOM2, MYPN, PDE4DIP, RCAN2, MYOT, GPD1L, KIF1B, MYOM3, TXLNB, KPNA4, PRKAA2, TMEM38B, VWA8, TBX15, SLC8A3, FSD2, IGSF11, GNAL, NDUFS1, SMPX, KLHL31, HOMER2, REV1,
PATJ, MYH7B, ATP1A2, LRRC39, NR3C2, SCHIP1, CIPC, CLASP2, ZBTB44, KLHL24, ATP8A1, EXOC6, ABCB4, RRAGD, FHL1, RNF144B, ANO5, ADRB2, GREB1L, KAT2B, KIAA0232, JAK2, C1orf21, PAIP2B, TPD52L1,
PTGR3, CLPX, CORO6, SCN2B, FSD1L, CLASP1, USF3, XPO4, B3GALNT2, CPEB3, NRAP, ALDH6A1, SPPL2A, DYRK1A, SSH2, ENAM, NNT, KLHL41, PPM1A, PTPN4, UBR3, DNAAF9, RASGRP3, SPX, LARGE1,
HERC1, TMLHE, FBXO3, ESR1, PPP1R1C, DTNA, DGLUCY, ESRRG, PLA2G4C, LRRC2, PM20D2, TRDN, SRL, EPM2A, ADCY2, PCBD2, SFMBT1, PPM1L, TMEM131L, CCSER2, LGALSL, AGBL1, SLC49A4, MYL12A, USP47,
SIRT5, ASB11, FYTTD1, RPRD1B, DAPK2, SIX4, SVIL, PDLIM3, MYBPC1, ATE1, PRKCQ, RAB21, LMOD3, ITGB6, RALGAPA2, MRPS30, COX15, PPP1R3A, FGGY, F8, TNNC1, CRY2, ALPK3, ZFP3, IL17D,
FXR1, PCMTD1, CLCN4, VEZT, PPP3CC, ACSS2, USP54, THRB, KLHL40, HSDL2, XK, AOPEP, RCOR3, GTF2IRD2B, ACAT1, EGLN1, DHTKD1, TMCC1, HHATL, OXNAD1, UBE3A, AUH, WI2-1896O14.1, ZNF41, GPHN,
CH17-472G23.4, AKAP6, PPM1B, PANK1, BEST3, DBT, FOXJ3, PTCD3, SIM1, NR1D2, MAP2K6, PKIA, STON2, ENPP5, USP24, TDRD3, TAPT1, STARD7, KIAA1217, RBFOX1, PYGO1, NAA50, CEP68, NDUFA9, ZYG11B,
HS3ST5, SOCS7, CUL4A, SMYD4, QRSL1, RETREG1, KBTBD2, ANKRD39, TNKS2, ARK2N, MPP7, AKAP1, FAABTP, RAB9B, SGCG, HSF2, FBXW7, DTWD2, SLC25A4, EGF, RBL1, FAF1, MTMR10, ABHD18, RP11-766F14.2,
MEF2C, CASQ1, SUOX, MAPDA, PHTF2, TRIM72, GUF1, SESN1, FEM1A, SLC7A2, SATB1, PTPN3, PCM1, FRY, UBE2G1, LONRF2, DNAJA4, USO1, LRRFIP2, MYOM1, CACNA1S, BTBD1, MLIP, USP38, GAS2,
RILPL1, FBXO34, MAP4, QKI, SOS2, ASB8, CADM2, SLC9A2, FAN1, NEB, CMYA5, SLC47A1, RALGPS1, TSPAN7, CNBP, RNF144A, UQCRC2, SYNJ2BP, ZNF780B, AMPD1, BKGD, AGTPBP1, ELF2, DIS3L, PIAS2,
COQ7, DDI2, E2F8, EYA4, LDB3, ASB14, SP4, INSR, CEP85, ENPP4, HIPK3, PSME4, PFKM, YBX2, SLC2A5, CPEB4, LIMCH1, MYO18A, ATG14, TNNT1, AGO4, ZXDC, C10orf71, PPP1R3B, NUDT3

Transcription factor: ZNF385B (zinc finger protein 385B)
